Organism: Xenopus laevis
Source: Alliance of Genome Resources disease annotations
Evidence codes: IEA electronic annotation

Associated genes (38):
- adipoq.L (adiponectin, C1Q and collagen domain containing L homeolog): marker via orthology, IEA based on ADIPOQ (Hsa)
- adipoq.S (adiponectin, C1Q and collagen domain containing S homeolog): marker via orthology, IEA based on ADIPOQ (Hsa)
- ccr2.L (chemokine (C-C motif) receptor 2 L homeolog): implicated via orthology, IEA based on CCR2 (Hsa)
- ccr2.S (chemokine (C-C motif) receptor 2 S homeolog): implicated via orthology, IEA based on CCR2 (Hsa)
- cd40.L (CD40 molecule, TNF receptor superfamily member 5 L homeolog): implicated via orthology, IEA based on CD40 (Hsa)
- cd40.S (CD40 molecule, TNF receptor superfamily member 5 S homeolog): implicated via orthology, IEA based on CD40 (Hsa)
- cd40lg.L (CD40 ligand (TNF superfamily, member 5, hyper-IgM syndrome) L homeolog): implicated via orthology, IEA based on CD40LG (Hsa)
- cd40lg.S (CD40 ligand (TNF superfamily, member 5, hyper-IgM syndrome) S homeolog): implicated via orthology, IEA based on CD40LG (Hsa)
- clu.L (clusterin L homeolog): marker via orthology, IEA based on CLU (Hsa)
- crp.2.L (C-reactive protein, pentraxin-related, gene 2 L homeolog): implicated via orthology, IEA based on CRP (Hsa)
- crp.2.S (C-reactive protein, pentraxin-related, gene 2 S homeolog): implicated via orthology, IEA based on CRP (Hsa)
- crp.4.L (C-reactive protein, pentraxin-related, gene 4 L homeolog): implicated via orthology, IEA based on CRP (Hsa)
- crp.L (C-reactive protein, pentraxin-related L homeolog): implicated via orthology, IEA based on CRP (Hsa)
- flt1.L (fms-related tyrosine kinase 1 L homeolog): marker via orthology, IEA based on FLT1 (Hsa)
- flt1.S (fms-related tyrosine kinase 1 S homeolog): marker via orthology, IEA based on FLT1 (Hsa)
- hmgb1.L (high mobility group box 1 L homeolog): marker via orthology, IEA based on HMGB1 (Hsa)
- hmgb1.S (high mobility group box 1 S homeolog): marker via orthology, IEA based on HMGB1 (Hsa)
- hmox1.L (heme oxygenase 1 L homeolog): implicated via orthology, IEA based on HMOX1 (Hsa)
- hmox1.S (heme oxygenase 1 S homeolog): implicated via orthology, IEA based on HMOX1 (Hsa)
- hspa1a.L (heat shock protein family A (Hsp70) member 1A L homeolog): implicated via orthology, IEA based on HSPA1A (Hsa)
- hspa1a.S (heat shock protein family A (Hsp70) member 1A S homeolog): implicated via orthology, IEA based on HSPA1A (Hsa)
- hspa1l.S (heat shock protein family A (Hsp70) member 1 like S homeolog): implicated via orthology, IEA based on HSPA1L (Hsa)
- il18.L (interleukin 18 gene 1 L homeolog): implicated via orthology, IEA based on IL18 (Hsa) | marker via orthology, IEA based on IL18 (Hsa)
- il18.S (interleukin 18 gene 1 S homeolog): implicated via orthology, IEA based on IL18 (Hsa) | marker via orthology, IEA based on IL18 (Hsa)
- il1b.L (interleukin 1 beta L homeolog): marker via orthology, IEA based on IL1B (Hsa)
- il1b.S (interleukin 1 beta S homeolog): marker via orthology, IEA based on IL1B (Hsa)
- mbl2.L (mannose binding lectin 2 L homeolog): implicated via orthology, IEA based on MBL2 (Hsa)
- mmp9.2.L (matrix metallopeptidase 9 gene 2 L homeolog): marker via orthology, IEA based on MMP9 (Hsa)
- mmp9.2.S (matrix metallopeptidase 9 gene 2 S homeolog): marker via orthology, IEA based on MMP9 (Hsa)
- mmp9.S (matrix metallopeptidase 9 gene 1 S homeolog): marker via orthology, IEA based on MMP9 (Hsa)
- nppb.L (natriuretic peptide B L homeolog): marker via orthology, IEA based on NPPB (Hsa)
- nppb.S (natriuretic peptide B S homeolog): marker via orthology, IEA based on NPPB (Hsa)
- selp.L (selectin P L homeolog): marker via orthology, IEA based on SELP (Hsa)
- selp.S (selectin P S homeolog): marker via orthology, IEA based on SELP (Hsa)
- tnf.L (tumor necrosis factor L homeolog): implicated via orthology, IEA based on TNF (Hsa)
- tnf.S (tumor necrosis factor S homeolog): implicated via orthology, IEA based on TNF (Hsa)
- vegfa.L (vascular endothelial growth factor A L homeolog): implicated via orthology, IEA based on VEGFA (Hsa)
- vegfa.S (vascular endothelial growth factor A S homeolog): implicated via orthology, IEA based on VEGFA (Hsa)

Disease: Kawasaki disease
A lymphadenitis characterized by swelling of cervical lymph nodes in infants and young children and inflammation of medium-sized blood vessels and that symptoms of fever, congestion of ocular conjunctivae, reddening of lips, reddening of oral cavity, protuberance of tongue papillae and edema of extremities.
Identifier: DOID:13378
Synonyms: acute febrile MCLS; acute febrile mucocutaneous lymph node syndrome; infantile polyarteritis; Kawasaki's disease; Kawasaki syndrome; KD
Parent terms: is a lymphadenitis; is a syndrome; is a vasculitis; is a vascular skin disease
